Horizontal eyebrow
Homo sapiens, Human Phenotype Ontology gene annotations

An eyebrow that extends straight across the brow, without curve.

Identifier: HP:0011228
Synonyms: Flat eyebrow; Straight eyebrow
Parent terms: is a Abnormal eyebrow morphology

Genes with this phenotype in their diseases (36):
- ADAM17 (ADAM metallopeptidase domain 17): Neonatal erythroderma-autoinflammation-inflammatory bowel disease syndrome (ORPHA:294023, frequent)
- H4C5 (H4 clustered histone 5): Tessadori-Van Haaften neurodevelopmental syndrome 3 (OMIM:619950, 1/17)
- HEATR3 (HEAT repeat containing 3): Diamond-Blackfan anemia 21 (OMIM:620072, 2/6)
- TRAPPC9 (trafficking protein particle complex subunit 9): Intellectual disability-obesity-brain malformations-facial dysmorphism syndrome (ORPHA:352530, frequent)
- SKI (SKI proto-oncogene): 1p36 deletion syndrome (ORPHA:1606, very frequent)
- RALGAPA1 (Ral GTPase activating protein catalytic subunit alpha 1): neurodevelopmental disorder with hypotonia, neonatal respiratory insufficiency, and thermodysregulation (OMIM:618797, 1/4)
- MMP23B (matrix metallopeptidase 23B): 1p36 deletion syndrome (ORPHA:1606, very frequent)
- LUZP1 (leucine zipper protein 1): 1p36 deletion syndrome (ORPHA:1606, very frequent)
- ACTB (actin beta): ACTB-associated syndromic thrombocytopenia (OMIM:620475, 5/6)
- PDPN (podoplanin): 1p36 deletion syndrome (ORPHA:1606, very frequent)
- SPEN (spen family transcriptional repressor): 1p36 deletion syndrome (ORPHA:1606, very frequent)
- MED13L (mediator complex subunit 13L): Developmental delay-facial dysmorphism syndrome due to MED13L deficiency (ORPHA:369891, occasional)
- CASZ1 (castor zinc finger 1): 1p36 deletion syndrome (ORPHA:1606, very frequent)
- KCNAB2 (potassium voltage-gated channel subfamily A regulatory beta subunit 2): 1p36 deletion syndrome (ORPHA:1606, very frequent)
- RNU4-2 (RNA, U4 small nuclear 2): neurodevelopmental disorder with hypotonia, brain anomalies, distinctive facies, and absent language (OMIM:620851, 1/20)
- KCNK4 (potassium two pore domain channel subfamily K member 4): facial dysmorphism, hypertrichosis, epilepsy, intellectual/developmental delay, and gingival overgrowth syndrome (OMIM:618381, 3/3)
- GNB2 (G protein subunit beta 2): neurodevelopmental disorder with hypotonia and dysmorphic facies (OMIM:619503, 1/12)
- DDB1 (damage specific DNA binding protein 1): White-Kernohan syndrome (OMIM:619426, 3/8)
- CNOT2 (CCR4-NOT transcription complex subunit 2): intellectual developmental disorder with nasal speech, dysmorphic facies, and variable skeletal anomalies (OMIM:618608, 1/3)
- UBE4B (ubiquitination factor E4B): 1p36 deletion syndrome (ORPHA:1606, very frequent)
- EBF3 (EBF transcription factor 3): hypotonia, ataxia, and delayed development syndrome (OMIM:617330, 5/8)
- DEAF1 (DEAF1 transcription factor): intellectual disability, autosomal dominant 24 (OMIM:615828, 4/4)
- AHDC1 (AT-hook DNA binding motif containing 1): AHDC1-related intellectual disability - obstructive sleep apnea - mild dysmorphism syndrome (OMIM:615829, 6/15)
- DNMT3A (DNA methyltransferase 3 alpha): Tatton-Brown-Rahman overgrowth syndrome (OMIM:615879, 1/1)
- COL18A1 (collagen type XVIII alpha 1 chain): Knobloch syndrome 1 (OMIM:267750, 1/1)
- CDK19 (cyclin dependent kinase 19): developmental and epileptic encephalopathy, 87 (OMIM:618916, 1/3)
- HSPG2 (heparan sulfate proteoglycan 2): 1p36 deletion syndrome (ORPHA:1606, very frequent)
- INTS1 (integrator complex subunit 1): neurodevelopmental disorder with cataracts, poor growth, and dysmorphic facies (OMIM:618571, 2/5)
- RALA (RAS like proto-oncogene A): Hiatt-Neu-Cooper neurodevelopmental syndrome (OMIM:619311)
- PRKCZ (protein kinase C zeta): 1p36 deletion syndrome (ORPHA:1606, very frequent)
- RNU5B-1 (RNA, U5B small nuclear 1): neurodevelopmental disorder with seizures and joint laxity (OMIM:621302, 1/1)
- PRDM16 (PR/SET domain 16): 1p36 deletion syndrome (ORPHA:1606, very frequent)
- SYT1 (synaptotagmin 1): Infantile hypotonia-oculomotor anomalies-hyperkinetic movements-developmental delay syndrome (ORPHA:522077, occasional)
- FOXP2 (forkhead box P2): Isolated childhood apraxia of speech (ORPHA:209908, very rare)
- RERE (arginine-glutamic acid dipeptide repeats): 1p36 deletion syndrome (ORPHA:1606, very frequent)
- GABRD (gamma-aminobutyric acid type A receptor subunit delta): 1p36 deletion syndrome (ORPHA:1606, very frequent)

Genes in whose patients this phenotype was looked for and not seen (1):
- GTF3C3 (general transcription factor IIIC subunit 3): neurodevelopmental disorder with dysmorphic facies, brain anomalies, and seizures (OMIM:621201, 0/12)
